# ZNF518A (zinc finger protein 518A)

Organism: Homo sapiens
Source: ChEA3 tissue library, breast
Content: genes co-expressed with the factor in samples of this tissue

Co-expressed genes (300):
CCNT2, ZNF33A, ZBTB37, BIRC6, USP34, PAXBP1, REV1, BRWD1, CEP350, RBM12B, RIF1, SCAF11, ZC3H11A, PATJ, PHIP, SENP6, ZNF292, ATAD2B, MDM4, ALMS1, MON2, HEATR5B, SMG1, SETX, ASH1L,
TIA1, SF3B1, CCDC14, SPICE1, THADA, CFAP44, BCLAF1, DMTF1, MGA, DDX17, ZNF84, DOP1A, ARID2, ZDHHC21, SYNE2, CASP8AP2, ATR, MARCHF7, ZMYM2, ZNF514, TTC3, N4BP2L2, PHC3, UBN2, ZKSCAN1,
RALGAPA1, ZNF33B, RP11-1023L17.1, DMXL1, CEP192, TAS2R64P, ATOSA, HERC1, ZNF451, TARBP1, ZNF460, DMXL2, AC092881.1, SPG11, U2SURP, SMG1P1, VPS13A, TRIP11, PRR14L, RBAK, ZNF140, MAP3K2, DICER1, VPS13B, ATG2B,
TPR, MCM9, ATRX, ZBED6, LRBA, PTPN4, ZNF91, NOTCH2NLA, SREK1, BPTF, MGAT4A, ERCC6L2, ZNF254, INO80D, SMG1P3, AC159540.14, ZNF160, HELZ, GOLGB1, VPS13D, GCC2, ZNF680, VPS13C, ZBTB41, BNIP3P40,
AKAP9, SLC25A36, DNAJB14, AP000769.1, ZFP62, CHD6, MED23, ZNF107, BLTP1, AC026348.1, ZNF117, TBL1XR1, HAPSTR1, PCMTD2, ZBTB1, PTAR1, ZFYVE16, NIPBL, OGA, NR2C2, CH17-64J14.4, SP3, ELK4, BAZ2B, NAIP,
SCAF8, BMS1P1, DOCK1, ZNF12, DGKH, ZNF148, PEX1, TAOK1, KMT5B, PHF3, HECTD1, FRYL, ANKRD36, CREB1, LTN1, CMTR2, ARHGAP12, RP11-553D4.2, ARHGEF38, CDK13, RANBP2, SLF2, RANBP17, WDR33, ETNK1,
RELCH, PSMD10P1, RP11-1264N5.1, ZNF260, DNAH14, BDP1, MAGI3, CEP295, TAS2R13, ANKRD36C, ZNF24, MED13, CEP95, POLI, MDN1, ZNF484, SHPRH, B3GALT2, XRN1, TOGARAM1, MAP4K3, ARID4B, ZNF644, CPLANE1, WDFY3,
NBPF19, NKTR, SPOPL, RO60, ZNF736, CHD1, PPP1R9A, MBTD1, DDX6, PIK3C2A, ZNF507, ZNF510, REV3L, TSC1, SNX13, ZNF587B, SP1, MATR3, MIB1, PGGT1B, ZNF138, STAM2, PDS5A, VMP1, ZNF443,
ABCA5, ITSN2, UBR3, MKLN1, BTAF1, CHD9, ADGRV1, ZNF195, RP11-496H1.1, PHF20L1, ZNF700, RNF169, USP37, SLC4A7, CPSF6, AFTPH, RP11-488L18.4, NEBL, CCSER1, ZNF841, USP15, RBM39, GEN1, OGT, AHI1,
PNISR, NF1, TAF1, PPP6R3, PRP4K, MAP3K1, NSD1, SMC6, TMEM260, PCGF3, ZNF43, ZNF761, ZFX, ITPR2, ZMAT1, RAB11FIP1P1, AGO4, LRRC37A2, TAS2R50, CLOCK, STAG1, RP11-767L7.1, HNRNPU, POGZ, SETDB1,
GOLGA8A, NRIP1, KIF27, USF3, TRPM7, DENND11, TNRC6A, ANKHD1, DYRK1A, ZNF708, RICTOR, RLIM, DPP8, ERBB4, MYEF2, DENND4C, ZNF407, MYSM1, RB1CC1, KRIT1, RGPD6, LATS1, C2CD5, ZNF808, CRYZP1,
PCF11, FNIP1, SECISBP2, HELLS, ZNF525, PLCG2, ALG13, RESF1, ARFGEF2, ATF7IP, RP11-144O23.22, TRPS1, RP11-124L9.2, EPM2AIP1, WDR27, PDS5B, AQR, NHLRC2, XIAP, PTBP2, KHDC4, MYO6, PHF14, TTC3P1, KDM5B
